Endothelial cells, Eye
Homo sapiens, singleCellBase

Subtypes: Vascular endothelial cells; Ymphatic-like endothelial cells
Papers: Molecular taxonomy of Human ocular outflow tissues defined by single-cell transcriptomics
Tissue: Eye

Markers, PMID 32439707 (3):
- ELT1
- PECAM1 (platelet and endothelial cell adhesion molecule 1)
- VWF (von Willebrand factor)

Markers, PMID 32439707 (2):
- MMRN1 (multimerin 1)
- PECAM1 (platelet and endothelial cell adhesion molecule 1)
